Organism: Macaca mulatta
Source: Gene Ontology annotations
Aspect: biological process
Evidence codes: IEA electronic annotation

Genes annotated directly (1):
- BMP4 (bone morphogenetic protein 4): involved in, IEA

GO term: positive regulation of branching involved in lung morphogenesis
Any process that increases the rate, frequency, or extent of the process in which a highly ordered sequence of patterning events generates the branched structures of the lung, consisting of reiterated combinations of bud outgrowth, elongation, and dichotomous subdivision of terminal units.
Identifier: GO:0061047
Parent terms: is a positive regulation of multicellular organismal process; is a regulation of branching involved in lung morphogenesis; is a positive regulation of morphogenesis of an epithelium
Regulates: positively regulates epithelial tube branching involved in lung morphogenesis
